Organism: Bos taurus
Source: Gene Ontology annotations
Aspect: molecular function
Evidence codes: IEA electronic annotation; ISS sequence or structural similarity

Genes annotated directly (1):
- GLRB (glycine receptor beta): enables, ISS; IEA

Further genes annotated to more specific terms (3):
- GLRA1 (glycine receptor alpha 1)
- GLRA4 (glycine receptor alpha 4)
- GLRA3 (glycine receptor alpha 3)

GO term: extracellularly glycine-gated ion channel activity
Enables the transmembrane transfer of an ion by a channel that opens when glycine is bound by the channel complex or one of its constituent parts on the extracellular side of the plasma membrane.
Identifier: GO:0016933
Synonyms: extracellular-glycine-gated ion channel activity
Parent terms: is a excitatory extracellular ligand-gated monoatomic ion channel activity
Child terms with annotated genes: extracellularly glycine-gated chloride channel activity (4)
